Set: non-membrane spanning protein tyrosine kinase activity (GO:0004715)
Species: Danio rerio
Database: FishEnrichr library GO Molecular Function 2018
Set type: genes annotated to a Gene Ontology molecular function

Genes (33):
abl1, abl2, blk, btk, csk, fer, fes, frk, fyna, fynb, hck, itk, lck, lyn, matk, melk, ptk2ab, ptk2ba, ptk2bb, ptk6a, ptk6b, si:ch211-167j9, si:ch73-206d17, si:ch73-340m8, sla1a,
src, srms, tec, tnk1, tnk2a, tnk2b, yes1, yrk
